NU7441
Homo sapiens, DSigDB

Evidence: kinase inhibitor profiling, LINCS panel

Targets (4):
- PIK3CA (phosphatidylinositol-4,5-bisphosphate 3-kinase catalytic subunit alpha): 2.2% of control activity at 10uM; 11.0% of control activity at 10uM; 8.2% of control activity at 10uM; 4.4% of control activity at 10uM
- PIK3CB (phosphatidylinositol-4,5-bisphosphate 3-kinase catalytic subunit beta): 0.0% of control activity at 10uM
- PIK3CD (phosphatidylinositol-4,5-bisphosphate 3-kinase catalytic subunit delta): 3.3% of control activity at 10uM
- PIK3CG (phosphatidylinositol-4,5-bisphosphate 3-kinase catalytic subunit gamma): 1.3% of control activity at 10uM
